Organism: Saccharomyces cerevisiae
Source: YeastEnrichr library GO Biological Process 2018
Set type: genes annotated to a Gene Ontology biological process

Genes (10):
- PTP2 (tyrosine protein phosphatase PTP2)
- NBP2 (adaptor protein NBP2)
- AHK1 (Ahk1p)
- PTC1 (type 2C protein phosphatase PTC1)
- PTP3 (tyrosine protein phosphatase PTP3)
- PTC2 (type 2C protein phosphatase PTC2)
- SDP1 (mitogen-activated protein kinase tyrosine protein phosphatase SDP1)
- PPS1 (tyrosine/serine/threonine protein phosphatase PPS1)
- PTC3 (type 2C protein phosphatase PTC3)
- MSG5 (tyrosine/serine/threonine protein phosphatase MSG5)

Gene list: negative regulation of MAP kinase activity (GO:0043407)
